Organism: Danio rerio
Source: FishEnrichr library GO Biological Process GeneRIF Predicted zscore
Set type: genes predicted for the term from their co-expression with genes already linked to it

Genes (115):
- abcc6a (ATP binding cassette subfamily C member 6a)
- ajuba (ajuba LIM protein)
- akt2 (AKT serine/threonine kinase 2)
- amotl2a (angiomotin like 2a)
- arf1 (ARF GTPase 1)
- ascl1b (achaete-scute family bHLH transcription factor 1b)
- atp2a1 (ATPase sarcoplasmic/endoplasmic reticulum Ca2+ transporting 1)
- boc (BOC cell adhesion associated, oncogene regulated)
- cav1 (caveolin 1)
- cav3 (caveolin 3)
- cd2ap (CD2 associated protein)
- cdh2 (cadherin 2, type 1, N-cadherin (neuronal))
- cdkn1ca (cyclin dependent kinase inhibitor 1Ca)
- cdon (cell adhesion associated, oncogene regulated)
- cemip2 (cell migration inducing hyaluronidase 2)
- chrnd (cholinergic receptor nicotinic delta subunit)
- col11a2 (collagen, type XI, alpha 2)
- col12a1b (collagen, type XII, alpha 1b)
- col18a1a (collagen type XVIII alpha 1 chain a)
- col1a1b (collagen, type I, alpha 1b)
- col2a1a (collagen, type II, alpha 1a)
- col2a1b (collagen, type II, alpha 1b)
- col4a5 (collagen type IV alpha 5 chain)
- col4a6 (collagen, type IV, alpha 6)
- col9a1b (collagen, type IX, alpha 1b)
- crabp2a (cellular retinoic acid binding protein 2, a)
- creb3l2 (cAMP responsive element binding protein 3 like 2)
- dbx1b (developing brain homeobox 1b)
- dla (deltaA)
- dlc (deltaC)
- dld (deltaD)
- dlx3b (distal-less homeobox 3b)
- dusp6 (dual specificity phosphatase 6)
- egf (epidermal growth factor)
- epha4a (eph receptor A4a)
- ephb4b (eph receptor B4b)
- erbb3b (erb-b2 receptor tyrosine kinase 3b)
- ewsr1a (EWS RNA binding protein 1a)
- fbn3 (fibrillin 3)
- fgfr1a (fibroblast growth factor receptor 1a)
- fgfr2 (fibroblast growth factor receptor 2)
- fras1 (Fraser extracellular matrix complex subunit 1)
- frem1b (Fras1 related extracellular matrix 1b)
- frem3 (Fras1 related extracellular matrix 3)
- fzd2 (frizzled class receptor 2)
- fzd7a (frizzled class receptor 7a)
- gli1 (GLI family zinc finger 1)
- gli2a (GLI family zinc finger 2a)
- gli2b (GLI family zinc finger 2b)
- gpc4 (glypican 4)
- grhl1 (grainyhead like transcription factor 1)
- her8a (hairy-related 8a)
- hoxb4a (homeobox B4a)
- hoxb8a (homeobox B8a)
- hoxc9a (homeobox C9a)
- hoxd4a (homeobox D4a)
- hspg2 (heparan sulfate proteoglycan 2)
- igf2bp1 (insulin like growth factor 2 mRNA binding protein 1)
- ihhb (Indian hedgehog signaling molecule b)
- inppl1a (inositol polyphosphate phosphatase like 1a)
- isl2a (ISL LIM homeobox 2a)
- ism1 (isthmin 1)
- jam3b (junctional adhesion molecule 3b)
- jupa (junction plakoglobin a)
- krt8 (keratin 8)
- lamb1a (laminin subunit beta 1a)
- lrp5 (low density lipoprotein receptor-related protein 5)
- meis1b (Meis homeobox 1 b)
- meis3 (myeloid ecotropic viral integration site 3)
- meox1 (mesenchyme homeobox 1)
- mmp15b (matrix metallopeptidase 15b)
- myh10 (myosin, heavy chain 10, non-muscle)
- naca (nascent polypeptide associated complex subunit alpha)
- net1 (neuroepithelial cell transforming 1)
- ngs (notochord granular surface)
- nkx6-1 (NK6 homeobox 1)
- nos1 (nitric oxide synthase 1 (neuronal))
- notch3 (notch receptor 3)
- nr2f1a (nuclear receptor subfamily 2, group F, member 1a)
- paics (phosphoribosylaminoimidazole carboxylase, phosphoribosylaminoimidazole succinocarboxamide synthetase)
- pitx3 (paired-like homeodomain 3)
- plod1a (procollagen-lysine, 2-oxoglutarate 5-dioxygenase 1a)
- quob (quattro b)
- rab11a (RAB11a, member RAS oncogene family)
- rasl11b (RAS-like, family 11, member B)
- rpl22 (ribosomal protein L22)
- rpl36 (ribosomal protein L36)
- rpl5a (ribosomal protein L5a)
- rps19 (ribosomal protein S19)
- sdc2 (syndecan 2)
- sec31a (SEC31 homolog A, COPII coat complex component)
- serpinh1b (serpin peptidase inhibitor, clade H (heat shock protein 47), member 1b)
- shhb (sonic hedgehog signaling molecule b)
- slit3 (slit homolog 3 (Drosophila))
- smad1 (SMAD family member 1)
- smo (smoothened, frizzled class receptor)
- smyd1b (SET and MYND domain containing 1b)
- smyhc1 (slow myosin heavy chain 1)
- sox9a (SRY-box transcription factor 9a)
- sox9b (SRY-box transcription factor 9b)
- sparc (secreted protein, acidic, cysteine-rich (osteonectin))
- sulf1 (sulfatase 1)
- tbx2b (T-box transcription factor 2b)
- tfap2a (transcription factor AP-2 alpha)
- tfap2c (transcription factor AP-2 gamma (activating enhancer binding protein 2 gamma))
- tnnt2c (troponin T2c, cardiac)
- tnnt3a (troponin T type 3a (skeletal, fast))
- tp63 (tumor protein p63)
- vclb (vinculin b)
- wls (Wnt ligand secretion mediator)
- wnt5b (wingless-type MMTV integration site family, member 5b)
- yap1 (Yes1 associated transcriptional regulator)
- ybx1 (Y box binding protein 1)
- zbtb16a (zinc finger and BTB domain containing 16a)
- zeb1b (zinc finger E-box binding homeobox 1b)

Gene list: glial cell fate determination (GO:0007403)
